Organism: Homo sapiens
Source: Gene Ontology annotations
Aspect: biological process
Evidence codes: IDA direct assay; IEA electronic annotation; IMP mutant phenotype; ISS sequence or structural similarity; TAS traceable author statement

Genes annotated directly (5):
- LYN (LYN proto-oncogene, Src family tyrosine kinase): involved in, ISS
- PLEK (pleckstrin): involved in, IDA PMID:7559487; IEA
- STXBP1 (syntaxin binding protein 1): involved in, IMP PMID:12773094
- ABCC4 (ATP binding cassette subfamily C member 4 (PEL blood group)): involved in, TAS
- TPH1 (tryptophan hydroxylase 1): involved in, ISS; IEA

Further genes annotated to more specific terms (2):
FCER1G, SYK

GO term: platelet degranulation
The regulated exocytosis of secretory granules containing preformed mediators such as histamine and serotonin by a platelet.
Identifier: GO:0002576
Synonyms: platelet exocytosis
Parent terms: is a regulated exocytosis; is a establishment of localization in cell
Child terms with annotated genes: serotonin secretion by platelet (2); protein secretion by platelet (1)
